Organism: Canis lupus familiaris
Source: Gene Ontology annotations
Aspect: biological process
Evidence codes: IEA electronic annotation

Genes annotated directly (2):
- JARID2 (jumonji and AT-rich interaction domain containing 2): involved in, IEA
- SUZ12 (SUZ12 polycomb repressive complex 2 subunit): involved in, IEA

Further genes annotated to more specific terms (2):
- BEND3 (BEN domain containing 3)
- RRP8 (ribosomal RNA processing 8)

GO term: facultative heterochromatin formation
The compaction of chromatin into a conformation that is refractory to transcription but that can be converted to euchromatin and allow transcription in specific contexts. These can be temporal (e.g., developmental states or specific cell-cycle stages), spatial (e.g., nuclear localization changes from the center to the periphery or vice versa due to exogenous factors/signals), or parental/heritable (e.g., monoallelic gene expression). In metazoa, this involves the methylation of histone H3K27, and in certain cases methylation of H3K9. On the other hand, in unicellular eukaryotes, only methylation of H3K9 is involved and H3K27 is not methylated.
Identifier: GO:0140718
Synonyms: facultative heterochromatin assembly; fHC assembly
Parent terms: is a heterochromatin formation
Child terms with annotated genes: rDNA heterochromatin formation (2)
